Gene set: perichondrium
Species: Homo sapiens
Database: Harmonizome dataset TISSUES Text-mining Tissue Protein Expression Evidence Scores
Description: A dense membrane composed of fibrous connective tissue that closely wraps (invests) all cartilage, except the cartilage in joints which is covered by a synovial membrane. (BRENDA Tissue and Enzyme Source Ontology, BTO_0005089)
Set type: tissue
Association: protein-tissue associations from automated text-mining of biomedical literature
Measurement: association by text-mining

Genes (342):
IHH, ACAN, SOX9, PTHLH, COL2A1, FGFR3, BMP2, RUNX2, COL10A1, SOX6, EMILIN3, PTCH1, BMP7, TGFB1, MATN1, TNC, ALPL, SP7, ALPG, ALPP, SOX5, FGF18, TGFB3, GDF5, IGF1,
PTH, FGFR2, EXT1, MMP13, BGLAP, A1BG, BMP3, COMP, VCAN, FGFR1, BMP4, INSL4, GLI1, TRPS1, WNT5B, UXS1, ZNF219, PAX1, DCN, MATN2, FAM20B, THBS2, FBLN2, SMO, TGFB2,
DTX3, WNT5A, HOXA13, NKX3-2, FN1, PTH1R, FMOD, ADAMTSL2, ITGA10, COL1A2, NOG, MSX2, COL11A2, BMP6, HOXD13, FGF1, SPP1, PKDREJ, XYLT1, SRY, DLX5, TWIST1, ADAMTS7, EXTL2, COL11A2P1,
LTBP2, THY1, KLF4, FBN3, SHH, NOTCH1, HOXD11, WNT11, EXT2, HOXA4, ACP3, ADAMTS12, FGF12, IGFBP3, DACT2, FGF2, MMP9, FRZB, MNX1, IVD, TWIST2, SDC3, BMP5, KIAA0586, FBN1,
KIF3A, HOXA2, CNMD, CALCA, BMPR1B, FGF22, FBLN5, GLMN, TGFBR1, ADAMTS20, MUSTN1, CD34, COBL, GLI3, HOXC11, EPYC, FBLN1, CCN2, TENM4, PRICKLE1, EWSR1, MAF, IBSP, LOXL4, SMAD2,
PDGFB, ARID1B, DACT1, MIRLET7E, COL1A1, COL5A2, RLN1, ANGPTL1, GLB1, TENM1, XYLT2, VEGFA, RGS10, ALCAM, MGP, CHST2, SHOX2, FGFRL1, LGALS4, WRAP73, EVC, FRK, CDH2, ATF2, NPR2,
SRSF5, FGF13, WDR5, THBS3, RGS2, MEP1B, STRA6, MEP1A, EFEMP2, FGF7, AEBP1, SMAD4, PCNA, CD2BP2, UBA52, SCX, CD44, DEFB104B, GZMH, NOTCH4, XRCC5, RTKN, VEGFB, PATE1, CLEC11A,
KCNB2, CACNA1H, AKT1, TUFT1, INS, NELL1, STAT1, FGF9, CHAD, SMURF2, JAG1, MME, STIM2, RGS7, DLX4, PLAGL1, IFT88, NID2, GLI2, ADAMTS9, LTBP3, PLVAP, GAP43, AACS, CTSK,
RLN2, SFRP1, CTBP1, FGFR4, NMBR, MIA, JUN, GDF11, RUNX3, MAPK14, FOS, PTCH2, SOX8, DLX6, EGFL7, SHOX, HBA1, SPARC, TNMD, RAPGEF4, MELTF, PTPN3, TGFBR2, ECM1, HBA2,
WNT7A, SULF1, CTSA, FGF17, TNXA, TNXB, HAPLN1, NR4A3, EFEMP1, RGS5, FOSL1, HHEX, RARS1, YWHAQ, ZFTA, FFAR4, SEC24C, LOXL2, S100A1, SLC26A2, CRABP1, IGFBP5, CDC6, ITGB1, PRTG,
SDHAF2, HOXA5, IGBP1, B4GALNT1, NFATC2, RAPGEF3, SEC24D, LOXL1, FOXC2, MYOD1, MCM8, NPPC, WIF1, ERG, RECK, SLC20A2, CNN1, MCAM, ITGA11, OSTF1, ELN, CRLF1, MAPK11, NDN, FOXO1,
FAT1, KLF5, TSHR, ESRRA, UGDH, ADIG, TERF1, NMB, SFRP2, SMAD5, CHPF, ADAMTS5, RGS4, FOXF2, MRTFB, ANKH, ADAM12, BMPR2, IGF1R, RB1CC1, SLC2A6, GDF10, TP53, S100G, FOSL2,
ADAM23, TGFBI, FOXD2, BGN, LTF, ENO2, MKI67, RB1, SLC2A9, FANCB, EZR, COL11A1, HOXB2, ADAM22, LGALS1, MSX1, PLOD2, EPHA5, NFKB2, CYGB, MYOM2, ADAM28, KLRC3, HDLBP, DSPP,
WNT1, IDH1, LRP5, AIRE, MAPK9, LOX, DPP7, MATN3, DLX1, NANOG, ACVR1, MDM2, LGALS3, ADAM9, ITGAM, BCHE, RRAS
